Organism: Homo sapiens
Source: Enrichr library Rare Diseases AutoRIF Gene Lists
Set type: genes associated with a disease
Resource: https://amp.pharm.mssm.edu/geneshot/

Genes (218):
CASP8, CXCL2, CSDE1, CCL5, GRIP2, C6, IL21, INS, ADO, ILF3, FURIN, CASK, NRL, MIF, PNP, ATF6, MAL, CD46, CD81, IL2, MIP, OAS2, MX2, CCL3, SPR,
LARS1, CALCA, CD38, SOCS2, IRF7, REN, STAT1, TDH, LAT, IL16, PDF, MARS1, SP6, ILK, CXCL8, FAS, GRWD1, IFNAR1, RIDA, CPE, AFM, PARVA, ARHGEF1, MPI, ALB,
DLG1, DROSHA, TECR, CBLL1, TF, CD4, AKT2, MKRN3, HMGB1, SP4, IL18, TYK2, OAS1, MSC, CXCL13, COIL, CNTF, CRP, CCL4, RAD51, PRKN, ALK, GSTT1, MARCO, GBF1,
BCR, HEBP1, CASP3, IL2RA, RIMS3, RIGI, CD19, DDT, C3, EIF4B, EOMES, S1PR1, OAS3, POLE, F9, XRN1, CXCR2, FAU, CCR5, MMP9, CD69, CD27, STH, ICAM1, SCRIB,
MDH2, SNX5, PML, C5, ABO, CIC, RIMS2, RSAD2, SRI, IL5, VIP, MAK, CASP9, HLA-A, IFNL3, CCS, XBP1, APC, SRL, STS, ARID1B, KIT, MNT, MOS, CXCL12,
EIF3E, PALM, TNF, ERBB2, TIA1, LMAN1, JAK1, CXCR3, S1PR4, NFE2L2, ITCH, CD14, EEA1, FUT2, STAT2, IRF3, CIAO1, CCR7, GALE, C2, STRBP, RAC1, TLR3, TYR, TLR4,
GSTM1, CPD, ABCC6, NPS, LGI1, ASL, TJP1, RHO, TG, HBD, CXCL10, OLAH, CD40, POMC, SHB, ICAM2, TGOLN2, G3BP1, PAM, IFIT2, AQR, NTS, SLC16A4, NUCLEOLIN, OTOG,
IFNAR2, IL10, HRC, SOCS3, SARS1, LBP, TLE5, NOS2, MALL, GK, TANK, CXCL9, ERN1, ICAM3, PRNT, CBLIF, IFNG, INHA, PDC, OASL, FOXP3, HIRA, SOCS1, CXCL11, IFIT1,
HLA-B, RAN, CD209, IL6, STAR, BOLL, TLR7, PEPD, CD33, IK, GAL, F2, LILRA4, MPG, CCL2, BAD, TBK1, CXCL1

Gene set: Tick-borne encephalitis
